Transcription factor: ZNF219 (zinc finger protein 219)
Species: Homo sapiens
Database: ChEA3 tissue library, brain
Content: genes co-expressed with the factor in samples of this tissue

Co-expressed genes (300):
ARHGEF40, YBX1, NOP53, RPSA, RPL10A, RPL11, RPS17, RPL28, PTBP1, RPS2, RPL18, RPS16, RPL32, TCF3, IGF2BP1, IGDCC3, KHSRP, RPL35, HNRNPM, CTB-63M22.1, RPL17, RPL22, RPL13, RPLP2, RPL7A,
RPS21, RPS13, RPS20, RPL36, RPL27, RPL12, PRMT1, RPL24, MARCKSL1, RANBP1, RPL19, H1-10, RPS10, FAU, FBL, HNRNPUL1, FUS, ZNF90, BTF3, RPS23, NACA, PHB2, RPL13A, RGMA, RPL37,
RP11-36C20.1, RPL38, RPL6, AC006386.1, AC012005.1, RPS15, RP11-452G18.2, RPL14, RPL30, RPS26, TKT, FAM110A, NES, ILF3, AC016739.2, CENPV, RPS8, LMNB1, AC090498.1, SMARCD1, ANP32B, RPS7, RPL35A, HNRNPAB, PABPC1,
LSM4, RP11-621K7.1, RALY, PCBP2, SLC25A6, RPS24, RPS5, RPS6, DTX4, TYMS, TSPAN18, RPS29, AC010970.2, MDK, UBE2I, MTA1, HES4, EIF3F, UBA52, PABPN1, METRN, PCBP1, EIF4A1, RPS9, RPL31,
HNRNPD, RPS18, RP11-864N7.2, SNRPA, CFL1, RPL4, RPS12, AC018738.2, TTYH1, RPL23A, RPL23, PIGL, HMGA1, SRSF9, RCOR2, RPS25, RPL18A, IDH2, NME4, SOX2, RPL37A, RPS28, SERF2, RPL8, RPS27,
TMA7, FGFBP3, NME2, FSCN1, H3-3A, EEF2, RPL26, NOTCH3, AC000089.3, H2AX, RP3-476K8.4, PPDPF, C1QBP, RPL36A-HNRNPH2, SNRPF, RPL36A, SNRPB, RP11-314A20.1, CHD4, MZT2B, LRRC75A, SLC25A3, RPL10, RACK1, NUCLEOLIN,
BAGE5, RPL27A, GATC, SMARCA4, MACROH2A2, RPS4X, RPLP1, HMGN1, POLD1, SERBP1, RPS3, ATP5F1AP2, LMNB2, NDUFAF8, RPS19, SOX3, PDAP1, RPL29, MIF, COX5A, CBX1, EEF1B2, LOC102724594, NACA4P, HES5,
LAPTM4B, RPL36AL, RP11-234N17.1, ANAPC11, TRIR, MIDN, SMO, RPL17-C18orf32, SLC2A1, CTD-2248H3.1, RPS28P7, UQCRH, FASN, MSI1, FOXP4, RPLP0P2, CTD-2287O16.1, ODC1, PTMS, RPLP0, RPL12P38, TRIM28, GLRX5, GNAI2, ZFP36L1,
RPL13AP3, NOTCH1, RP11-302I18.1, RP11-11A9.1, CRABP2, SCRIB, ECI1, KHDRBS1, POU3F2, RPS12P5, AC107983.4, ISYNA1, EIF3K, EIF5AL1, RNF122, HNRNPA3, EWSR1, IRX3, UBE2S, SNRPD1, NDUFS6, SAFB, RCC2, SF3A1, TEAD2,
RBM3, ANKRD19P, DBN1, DUT, NR2F1, RP11-254G11.1, AC079834.1, STAB1, RBM38, PPP4C, RPL41, PPP1R14B, NACA2, ARVCF, RP3-337H4.6, SNRPFP4, AHCY, CDC34, ALPL, MBD3, ASCL3, AC012314.1, AC012314.2, AC012314.3, AC012314.4,
AC012314.5, AC012314.6, HINT1, GADD45GIP1, ECEL1P3, SOX1, ATXN2L, HDGF, RCN1, LOC401913, COX7C, RPL5P29, FADS2, KRT19P4, ZNF428, RP11-810H18.1, MAMDC4, RPL5P34, TRIM71, SF3A2, CSNK1E, SZRD1, DNMT1, PRICKLE4, GNB2,
COTL1, RP11-11A9.2, DEK, GYPC, HS6ST1, RPS14, RPL23AP42, RP11-326C3.4, TRBV23OR9-2, ATP5MG, HNRNPA1, RP11-349G13.2, WIZ, RPL36AP48, ATF4, GATAD2A, RP11-576N17.2, POLR2L, POLR2E, ZNF423, TOMM6, OR51A9P, YIPF2, LSM6, MRPL11
